Organism: Homo sapiens
Source: Orphanet rare diseases and associated genes

Associated genes (1):
- G6PC3 (glucose-6-phosphatase catalytic subunit 3): disease-causing germline mutation(s), PMID:23018568 PMID:19118303 PMID:20799326

Disease: Severe congenital neutropenia due to G6PC3 deficiency
Autosomal recessive severe congenital neutropenia due to G6PC3 deficiency is a rare, genetic, primary immunodeficiency disorder characterized by increased susceptibility to recurrent, life-threatening bacterial infections, in association with typically severe neutropenia in peripheral blood and bone marrow and a prominent ectatic superficial vein pattern, resulting from recessively inherited mutations in the G6PC3 gene. Cardiac malformations (e.g. atrial septal defects, patent ductus arteriosus,valvular defects), urogenital anomalies (incl. cryptorchidism), growth and developmental delay, facial dysmorphism (e.g. frontal bossing, upturned nose, malar hypoplasia), and intermittent thrombocytopenia are frequently associated.
Identifier: ORPHA:331176
Parent terms: is a Rare immune disease with inflammatory bowel disease; is a Autosomal recessive severe congenital neutropenia; is a Syndrome with congenital neutropenia as a major feature
